Organism: Xenopus laevis
Source: Alliance of Genome Resources disease annotations
Evidence codes: IEA electronic annotation

Associated genes (2):
- tcn2.L: implicated via orthology, IEA based on TCN2 (Hsa)
- tcn2.S: implicated via orthology, IEA based on TCN2 (Hsa)

Disease: transcobalamin II deficiency
A vitamin B12 deficiency that is characterized by a lack of vitamin B12 intestinal absorption resulting from a deficiency in the B12 transport protein TCII.
Identifier: DOID:0050818
Synonyms: TC II deficiency; TCN2 deficiency
Parent terms: is a vitamin B12 deficiency
